# positive regulation of tolerance induction

Organism: Rattus norvegicus
Source: Gene Ontology annotations
Aspect: biological process
Evidence codes: ISO sequence orthology

Any process that activates or increases the frequency, rate, or extent of tolerance induction.

Genes annotated directly (1):
- RT1-M3-1 (RT1 class Ib, locus M3, gene 1): involved in, ISO

Further genes annotated to more specific terms (11):
RT1-A1, Cblb, Tgfbr2, Nr5a2, Lilrb4, Ido1, Foxj1, Irak3, Foxp3, Cd3e, Itch

Identifier: GO:0002645
Synonyms: up regulation of tolerance induction; up-regulation of tolerance induction; upregulation of tolerance induction
Parent terms: is a regulation of tolerance induction; is a positive regulation of immune system process; is a positive regulation of multicellular organismal process
Regulates: positively regulates tolerance induction
Child terms with annotated genes: positive regulation of central tolerance induction (1); positive regulation of tolerance induction to self antigen (1); positive regulation of tolerance induction dependent upon immune response (2); positive regulation of B cell tolerance induction (2); positive regulation of T cell tolerance induction (9); positive regulation of lymphocyte anergy (6); positive regulation of macrophage tolerance induction (1)
